GO term: hypothalamus cell migration
Species: Rattus norvegicus
Database: Gene Ontology annotations
Description: The directed movement of a cell into the hypothalamus region of the forebrain.
Identifier: GO:0021855
Parent terms: is a cell migration; part of hypothalamus development
Child terms with annotated genes: hypothalamic tangential migration using cell-axon interactions (7)
Aspect: biological process
Evidence codes: ISO sequence orthology

Genes annotated directly (2):
- Pitx2 (paired-like homeodomain 2): acts upstream of or within, ISO
- Foxb1 (forkhead box B1): involved in, ISO

Further genes annotated to more specific terms (7):
- Ndnf (neuron-derived neurotrophic factor)
- Nrp1 (neuropilin 1)
- Nrp2 (neuropilin 2)
- Plxna1 (plexin A1)
- Plxna3 (plexin A3)
- Sema3a (semaphorin 3A)
- Sema3e (semaphorin 3E)
